Disease: mitochondrial complex 5 (ATP synthase) deficiency, nuclear type 6
Species: Homo sapiens
Database: GenCC gene-disease validity submissions
Identifier: MONDO:0032869

Genes (1):
- ATP5MK (ATP synthase membrane subunit k): moderate (autosomal recessive, PanelApp Australia) PMID:29917077 PMID:30240627
